# malate transport

Organism: Candida albicans SC5314
Source: Gene Ontology annotations
Aspect: biological process
Evidence codes: ISS sequence or structural similarity

The directed movement of malate into, out of or within a cell, or between cells, by means of some agent such as a transporter or pore.

Genes annotated directly (1):
- CAALFM_C207580WA (uncharacterized protein): acts upstream of or within, ISS PMID:12794933

Further genes annotated to more specific terms (1):
- CAALFM_C603390WA (uncharacterized protein)

Identifier: GO:0015743
Parent terms: is a C4-dicarboxylate transport
Child terms with annotated genes: malate transmembrane transport (1)
